Organism: Canis lupus familiaris
Source: Gene Ontology annotations
Aspect: biological process
Evidence codes: IBA biological aspect of ancestor; IEA electronic annotation; ISS sequence or structural similarity

Genes annotated directly (6):
- PLD6 (phospholipase D family member 6): involved in, IEA; ISS
- PRM2 (protamine 2): involved in, IEA; IBA
- RFX2 (regulatory factor X2): involved in, IBA
- SEC23IP (SEC23 interacting protein): involved in, IBA
- TDRD5 (tudor domain containing 5): involved in, ISS
- TSSK6 (testis specific serine kinase 6): involved in, IBA

Genes annotated directly: involved in, IEA (25):
- CCDC146 (coiled-coil domain containing 146)
- CCDC42 (coiled-coil domain containing 42)
- TUBA8 (tubulin alpha 8)
- ACTL7A (actin like 7A)
- ING2 (inhibitor of growth family member 2)
- RSPH1 (radial spoke head component 1)
- CEP57 (centrosomal protein 57)
- PDCL2 (phosducin like 2)
- FNDC8 (fibronectin type III domain containing 8)
- MEIOC (meiosis specific with coiled-coil domain)
- SUN5 (Sad1 and UNC84 domain containing 5)
- TUBG1 (tubulin, gamma 1)
- ACRBP (acrosin binding protein)
- TSSK4 (testis specific serine kinase 4)
- SOX30 (SRY-box transcription factor 30)
- NECTIN2 (nectin cell adhesion molecule 2)
- ADGRG2 (adhesion G protein-coupled receptor G2)
- IQCN (IQ motif containing N)
- TNP1 (transition protein 1)
- DDX25 (DEAD-box helicase 25)
- CCDC62 (coiled-coil domain containing 62)
- CCDC181 (coiled-coil domain containing 181)
- PIWIL1 (piwi like RNA-mediated gene silencing 1)
- NME5 (NME/NM23 family member 5)
- SEPTIN12 (septin 12)

Genes annotated directly: involved in, IBA; IEA (11):
- CDYL (chromodomain Y like)
- DPY19L2 (dpy-19 like 2)
- FNDC3A (fibronectin type III domain containing 3A)
- GALNTL5 (polypeptide N-acetylgalactosaminyltransferase like 5)
- LOC102152531 (synaptonemal complex protein 3-like)
- LOC119878901 (synaptonemal complex protein 3-like)
- LOC486445 (RIMS-binding protein 3A-like)
- TSSK1 (testis specific serine kinase 1)
- TSSK2 (testis specific serine kinase 2)
- TSSK3 (testis specific serine kinase 3)
- TTC21A (tetratricopeptide repeat domain 21A)

Further genes annotated to more specific terms (78):
- CATSPERZ (catsper channel auxiliary subunit zeta)
- MNS1 (meiosis specific nuclear structural 1)
- CFAP47 (cilia and flagella associated protein 47)
- ACTL9 (actin like 9)
- CFAP206 (cilia and flagella associated protein 206)
- CFAP44 (cilia and flagella associated protein 44)
- CATSPERE (catsper channel auxiliary subunit epsilon)
- LRRC46 (leucine rich repeat containing 46)
- DRC7 (dynein regulatory complex subunit 7)
- PLN (phospholamban)
- DNAH1 (dynein axonemal heavy chain 1)
- IQCF1 (IQ motif containing F1)
- TPGS1 (tubulin polyglutamylase complex subunit 1)
- SLC9A8 (solute carrier family 9 member A8)
- MEIG1 (meiosis/spermiogenesis associated 1)
- CFAP61 (cilia and flagella associated protein 61)
- CATSPERB (cation channel sperm associated auxiliary subunit beta)
- CFAP54 (cilia and flagella associated protein 54)
- SPEM1
- DNAH3 (dynein axonemal heavy chain 3)
- SPEF2 (sperm flagellar 2)
- AGFG2 (ArfGAP with FG repeats 2)
- PCSK4 (proprotein convertase subtilisin/kexin type 4)
- SPAG17 (sperm associated antigen 17)
- ZPBP2 (zona pellucida binding protein 2)
- CATSPER4 (cation channel sperm associated 4)
- ARMC2 (armadillo repeat containing 2)
- SPAG6 (sperm associated antigen 6)
- GARIN1A (golgi associated RAB2 interactor 1A)
- ABHD2 (abhydrolase domain containing 2, acylglycerol lipase)
- ELSPBP1 (epididymal sperm binding protein 1)
- CFAP97D1 (CFAP97 domain containing 1)
- ZPBP (zona pellucida binding protein)
- STK33 (serine/threonine kinase 33)
- YIF1B (Yip1 interacting factor homolog B, membrane trafficking protein)
- TBC1D21 (TBC1 domain family member 21)
- AGFG1 (ArfGAP with FG repeats 1)
- CFAP157 (cilia and flagella associated protein 157)
- SPPL2C (signal peptide peptidase like 2C)
- TTC12 (tetratricopeptide repeat domain 12)
- EFCAB9 (EF-hand calcium binding domain 9)
- BRDT (bromodomain testis associated)
- CCDC136 (coiled-coil domain containing 136)
- BBOF1 (basal body orientation factor 1)
- A0A8I3NQQ8
- TNP2 (transition protein 2)
- CHD5 (chromodomain helicase DNA binding protein 5)
- TMPRSS12 (transmembrane serine protease 12)
- GK2 (glycerol kinase 2)
- CFAP43 (cilia and flagella associated protein 43)
- ARMC12 (armadillo repeat containing 12)
- CCER1 (coiled-coil glutamate rich protein 1)
- PYGO1 (pygopus family PHD finger 1)
- CATSPER2 (cation channel sperm associated 2)
- PVR (PVR cell adhesion molecule)
- A0A8I3PT12
- IFT81 (intraflagellar transport 81)
- CFAP65 (cilia and flagella associated protein 65)
- DRC9 (dynein regulatory complex subunit 9)
- TTLL5 (tubulin tyrosine ligase like 5)
- A0A8I3RSS6
- DNAH7 (dynein axonemal heavy chain 7)
- ZMYND12 (zinc finger MYND-type containing 12)
- PYGO2 (pygopus family PHD finger 2)
- LOC119881789 (profilin-4)
- CEP131 (centrosomal protein 131)
- DZIP1 (DAZ interacting zinc finger protein 1)
- CCR6 (C-C motif chemokine receptor 6)
- CFAP20 (cilia and flagella associated protein 20)
- CATSPER3 (cation channel sperm associated 3)
- ROPN1 (rhophilin associated tail protein 1)
- CFTR (CF transmembrane conductance regulator)
- CABYR (calcium binding tyrosine phosphorylation regulated)
- DNAH12 (dynein axonemal heavy chain 12)
- CHN2 (chimerin 2)
- SPACA1 (sperm acrosome associated 1)
- PRKACA (protein kinase cAMP-activated catalytic subunit alpha)
- LOC111097660 (ribosome biogenesis protein NSA2 homolog)

GO term: spermatid development
The process whose specific outcome is the progression of a spermatid over time, from its formation to the mature structure.
Identifier: GO:0007286
Synonyms: spermatid cell development; spermiogenesis
Parent terms: is a germ cell development; part of spermatid differentiation
Child terms with annotated genes: acrosome assembly (20); spermatid nucleus differentiation (11); sperm individualization (2); sperm capacitation (19); sperm flagellum assembly (38); manchette assembly (6); intramanchette transport (1)
